Disease: Sudden Infant Death with Dysgenesis of the Testes Syndrome
Species: Homo sapiens
Database: Rat Genome Database disease ontology annotations
Identifier: DOID:9000938
Synonyms: SIDDT; SUDDEN INFANT DEATH-DYSGENESIS OF THE TESTES SYNDROME
Parent terms: is a sudden infant death syndrome
Evidence codes: EXP inferred from experiment; IAGP association of genotype and phenotype

Genes annotated directly (1):
- TSPYL1 (TSPY like 1): EXP from CTD; IAGP from OMIM
